Organism: Homo sapiens
Source: Harmonizome dataset GO Biological Process Annotations 2025
Set type: biological process
Association: gene-biological process associations from curated gene annotations
Measurement: association by literature curation

Genes (9):
- APOBEC3A_B (APOBEC3A and APOBEC3B deletion hybrid)
- APOBEC3B (apolipoprotein B mRNA editing enzyme catalytic subunit 3B)
- CDADC1 (cytidine and dCMP deaminase domain containing 1)
- APOBEC3D (apolipoprotein B mRNA editing enzyme catalytic subunit 3D)
- AICDA (activation induced cytidine deaminase)
- APOBEC3F (apolipoprotein B mRNA editing enzyme catalytic subunit 3F)
- APOBEC3C (apolipoprotein B mRNA editing enzyme catalytic subunit 3C)
- APOBEC3G (apolipoprotein B mRNA editing enzyme catalytic subunit 3G)
- APOBEC3H (apolipoprotein B mRNA editing enzyme catalytic subunit 3H)

Set: DNA cytosine deamination
The removal of an amino group from a cytosine residue in DNA, forming a uracil residue. (Gene Ontology, GO_0070383)
Link: http://amigo.geneontology.org/amigo/term/GO:0070383
